Compound: BIO-1211
Species: Homo sapiens
Database: Probes & Drugs

Targets (6):
- ITGA1 (integrin subunit alpha 1): biochemical pActivity 8.28; cellular pActivity 8.08
- ITGA4 (integrin subunit alpha 4): inhibitor; biochemical pActivity 8.65; cellular pActivity 8.34
- ITGAL (integrin subunit alpha L): cellular pActivity 9.08
- ITGB1 (integrin subunit beta 1): inhibitor; biochemical pActivity 8.65; cellular pActivity 8.34
- ITGB2 (integrin subunit beta 2): biochemical pActivity 8.28; cellular pActivity 8.08
- ITGB7 (integrin subunit beta 7): cellular pActivity 6.06
